dopamine uptake
Caenorhabditis elegans, Gene Ontology annotations

The directed movement of dopamine into a cell.

Identifier: GO:0090494
Parent terms: is a catecholamine uptake
Child terms with annotated genes: dopamine uptake involved in synaptic transmission (1)
Aspect: biological process
Evidence codes: IDA direct assay; IEA electronic annotation

Genes annotated directly (3):
- cat-1 (Major facilitator superfamily (MFS) profile domain-containing protein): involved in, IEA
- dat-1 (Sodium-dependent dopamine transporter): involved in, IDA PMID:15992384
- mapk-15 (Mitogen-activated protein kinase 15): involved in, IDA PMID:28842414
